guanidinoacetate N-methyltransferase activity
Rattus norvegicus, Gene Ontology annotations

Catalysis of the reaction: S-adenosyl-L-methionine + guanidinoacetate = S-adenosyl-L-homocysteine + creatine + H+.

Identifier: GO:0030731
Parent terms: is a S-adenosylmethionine-dependent methyltransferase activity
Aspect: molecular function
Evidence codes: IBA biological aspect of ancestor; IDA direct assay; IEA electronic annotation; ISO sequence orthology; ISS sequence or structural similarity; NAS non-traceable author statement

Genes annotated directly (1):
- Gamt (guanidinoacetate N-methyltransferase): enables, IDA PMID:12069495; IDA PMID:15533043; NAS PMID:3277179; IEA; 3 more
